abnormal cornea wound healing
Mus musculus, Mouse Genome Informatics, Mammalian Phenotype annotations of single-gene genotypes

aberrant process of repair of trauma to the cornea, especially that caused by physical means

Identifier: MP:0020861
Synonyms: abnormal corneal wound healing
Parent terms: is a abnormal wound healing; is a abnormal cornea physiology

Genes whose perturbation gives this phenotype (6):
- Clic4 (chloride intracellular channel 4): Clic4<tm1.1Yus>/Clic4<tm1.1Yus> PMID:22613027
- Ace2 (angiotensin converting enzyme 2): Ace2<tm1Cof>/Ace2<tm1Cof> PMID:32725927
- Bnc1 (basonuclin zinc finger protein 1): Bnc1<tm1.1Tsen>/Bnc1<tm1.1Tsen> PMID:17971852
- Lum (lumican): Lum<tm1Wwk>/Lum<tm1Wwk> PMID:10644720
- Sdc1 (syndecan 1): Sdc1<tm1Cma>/Sdc1<tm1Cma> PMID:12414997
- Abcb5 (ATP-binding cassette, sub-family B member 5): Abcb5<tm1.2Nyf>/Abcb5<tm1.2Nyf> PMID:25030174
